Gnao1
Mus musculus, miEAA, NPInter mature

microRNAs (2):
- mmu-miR-450b-3p
- mmu-miR-98-5p
